Gene set: Camptocormism
Species: Homo sapiens
Database: Enrichr library Rare Diseases AutoRIF Gene Lists
Set type: genes associated with a disease
Resource: https://amp.pharm.mssm.edu/geneshot/

Genes (36):
- APP (amyloid beta precursor protein)
- C7 (complement C7)
- CAPN3 (calpain 3)
- CAST (calpastatin)
- CIT (citron rho-interacting serine/threonine kinase)
- COMT (catechol-O-methyltransferase)
- DMD (dystrophin)
- DYSF (dysferlin)
- ETFDH (electron transfer flavoprotein dehydrogenase)
- GDA (guanine deaminase)
- GPI (glucose-6-phosphate isomerase)
- HMGCR (3-hydroxy-3-methylglutaryl-CoA reductase)
- MADD (MAP kinase activating death domain)
- MAL (mal, T cell differentiation protein (MAL blood group))
- MARK2 (microtubule affinity regulating kinase 2)
- MSC (musculin)
- MTM1 (myotubularin 1)
- MYH7 (myosin heavy chain 7)
- NMS (neuromedin S)
- NSF (N-ethylmaleimide sensitive factor, vesicle fusing ATPase)
- POLE (DNA polymerase epsilon, catalytic subunit)
- POLG (DNA polymerase gamma, catalytic subunit)
- PRKN (parkin RBR E3 ubiquitin protein ligase)
- PYGM (glycogen phosphorylase, muscle associated)
- RRM2B (ribonucleotide reductase regulatory TP53 inducible subunit M2B)
- RYR1 (ryanodine receptor 1)
- RYR2 (ryanodine receptor 2)
- RYR3 (ryanodine receptor 3)
- SACS (sacsin molecular chaperone)
- SCT (secretin)
- SLA (Src like adaptor)
- SLC30A9 (solute carrier family 30 member 9)
- TARDBP (TAR DNA binding protein)
- THAP1 (THAP domain containing 1)
- TNF (tumor necrosis factor)
- XRCC6 (X-ray repair cross complementing 6)
